Gene set: Ebf4
Species: Mus musculus (genes given as human orthologs)
Database: Harmonizome dataset JASPAR Predicted Mouse Transcription Factor Targets 2025
Description: early B-cell factor 4. EBF4 belongs to the conserved Olf/EBF family of helix-loop-helix transcription factors, members of which play important roles in neural development and B-cell maturation (Wang et al., 2002 [PubMed 12139918]).[supplied by OMIM, Mar 2008] (NCBI Entrez Gene Database, 57593)
Link: https://ncbi.nlm.nih.gov/gene/228598
Set type: transcription factor
Association: target gene-transcription factor associations predicted using known transcription factor binding site motifs
Measurement: association by computational motif search

Genes (2500):
SYCP3, VN1R5, SPIN2B, PRAMEF7, FAM9B, DEFA6, KRTAP4-1, KRTAP4-5, EIF1AY, CWC22, H2AL3, KLK1, ZNF34, PRL, SSX4B, SERPINA3, OR5B3, KRTAP29-1, LOC107987479, MSANTD5, SPOP, OR4C15, KRTAP5-11, OR8G5, FBXW12,
IFNA7, OR4X2, MAGEA10, DDX59-AS1, OR5P2, ALYREF, MAGEB6, ZNF780A, ZNF233, OBP2B, RDH16, AMH, APOL3, KRTAP4-3, SERPINA1, CD209, CTTNBP2, TCL1B, OR4B1, ZNF429, SERPINB9, LILRB5, MLLT1, AADACL4, OAS1,
LY6S, GZMB, PPP1R9B, VN1R4, MRGPRX1, CYP4F12, SLCO1A2, ZNF76, OR10A3, TXN2, SEC14L3, CRTAC1, CCL21, OR2AG2, NUP62CL, RNASE3, UNC93A, LMNB2, PPP1R2B, ZNF747, C1D, CEACAM21, RNF112, OR7A17, SLC25A37,
PLIN4, RASGRP1, CES1, DNAAF6, CCNI, DPEP2, CD200R1, GCGR, CES2, KRTAP5-2, ASAP1, C1QTNF1, CLEC2D, IFNL2, IGLON5, CDK1, SLC60A2, TELO2, LTBP3, KCNH8, SLC1A1, LYPD3, NECAB2, OTOG, SH2D3C,
RINL, NPPC, EIF4A3, GPATCH8, SLC22A7, RAB33B, SPNS1, KLF3, PPY, OR5AN1, PDZD2, UGT1A7, AKAP8L, TAC4, PHF11, CYP4F8, SLC23A1, STK39, PABPC1L2B, SERPINB6, OR8K3, GDNF, SYNJ1, IL2RB, BEND7,
MEF2A, RNF26, PNMA6F, PRKCA, SLC9A7, CMIP, APH1B, CDC5L, MTX1, TRPV4, S100PBP, YARS1, OR5T2, TENT5C, INSM2, GALNT3, ACKR5, PMEPA1, MX1, NFE2, SENP2, TCF3, TMEM237, LEFTY1, BEGAIN,
HS3ST6, PAX7, GIMAP5, NLRP1, HCRTR1, TTF2, ZBTB7B, SLC6A20, PTPRT, DCAF6, RSAD1, SIRPB1, FUT9, RIBC2, SMC1B, SPATA18, GDF15, GMNN, HPN, RNF7, RSPH3, SLC22A9, ENTHD1, TFR2, NUP62,
MAG, CALML5, ANG, ATP1A4, OR2W3, TULP3, FNBP1, CROCC, ITGA8, EPHA6, PLA2G12B, PAGR1, FUT4, CPNE1, TMPRSS2, ST8SIA2, GSTM1, LMX1A, THSD4, FZD9, HTRA3, TSTD1, LRRC37A2, ATXN10, CHUK,
AOC1, CTCFL, ZNF853, DNAAF3, EBF4, OR10AD1, PPFIA3, CLCNKA, RHOD, TDRP, PLCL2, VPS37D, DUSP29, SLC2A10, SBSPON, GRID1, TIRAP, SMAGP, MAPK7, KREMEN2, SH2D1B, PRSS2, CEP295NL, CCDC149, ZP4,
QRFP, NAT8, CDSN, ACAA1, ITPR2, FRAT1, MYCBP2, GUCY1A1, NPHS2, ZNF724, UMODL1, ATP2B4, CMTM8, LRP12, MPC2, DRD2, PKP1, SYT12, ST3GAL3, ZFAND3, MBD4, ALKBH2, FNDC3B, RNF113A, OR10AG1,
TBXT, HS1BP3, HSPA1B, NOL4, MINAR1, KRTAP10-11, VPREB1, GBP6, FCN1, LINGO3, SNRPD3, ACAN, IL4I1, FRMPD1, SH3TC1, MYO1E, CACNG4, NANOS1, CREB3L1, SLC2A5, AFTPH, C1GALT1C1, CRHR2, STAC2, CORIN,
AFAP1L2, UNC5A, WIZ, HES3, RORA, TMEM125, TASOR2, CDH22, SEC14L2, POLR1D, HBA2, CAMK2A, SLC7A7, SUZ12, BGLAP, NAPB, RHBDL2, FOXF1, PRKAG2, SDC1, APOH, TPSB2, LDLRAP1, GARIN5B, PDIA5,
OR5H15, GFI1B, SLC16A7, HCN2, CYP2W1, LIF, TAF9, NOP14, KCTD8, NLRP3, RASGEF1B, TNFRSF25, BTBD7, TSLIG3C, GPR137C, KMT2A, STAB1, MPST, ACP7, LAD1, DMTF1, ARFGEF3, KDF1, MACF1, EVPL,
HTRA2, PRR3, EGFL7, PBX2, ERN2, SHISA7, KCTD11, MIER2, DUSP2, PLLP, CARMIL1, TOGARAM2, PBLD, KLHDC2, SDC4, POLM, STK24, NCAPG, GPRC5C, NKX2-5, AJUBA, PKN1, TLX3, ZBTB42, ABCF2,
PRSS56, PRKCSH, KCNH4, KLRC1, OAS3, BHLHE40, SLC16A8, DUS2, CTNNA2, USP25, CEL, FSTL4, NRBP2, SPC24, SNED1, PDE3B, PLEKHB1, MTA3, NEURL2, DNAH6, SLIT3, ZNF566, MLF2, CAMKK2, MYH9,
MYEF2, CYBA, DAB2IP, SERINC2, ELOF1, ANKRD34A, PPM1E, AK8, EFS, RIMBP2, CADPS2, DOK7, SLC38A1, SZRD1, SLC16A13, ZNF845, TRAPPC14, EPN3, SUN2, FAM111A, SETD7, ATG16L2, COL4A2, COL4A1, ADM2,
RFLNB, GJA4, SYNGAP1, GAL3ST3, CHEK2, RTL8C, OR51Q1, HCAR3, GRK2, ZNF892, CDC73, KDELR2, OR2H1, CDKN2A, BAIAP2L2, OR14A2, CDHR5, AK1, SLC7A8, BUB1B-PAK6, FBXO6, GRIA4, OR6B3, PKN2, PCNX4,
ICAM5, CYP2A7, TOM1, KCNN1, MEGF9, MYCN, ATP5F1D, SLC7A6, UBL4A, BRD10, A4GALT, PIERCE1, CYP4F2, OVCA2, GAPDH, ETF1, NEIL2, POLK, EHHADH, STEAP1B, CBR1, RCN1, RFFL, PSME2, CLIP2,
FEM1C, HAVCR1, GRB2, CTIF, SLC9A8, ZNF274, FADS6, POU5F1, UBTD1, BDKRB2, RTBDN, KMT2D, ST6GALNAC2, FAM181A, TMEM222, RNF182, UNC13D, ZDHHC17, GML, SPMIP5, RGN, RIMS2, BTBD19, GNG13, CCDC28B,
CLEC4C, C2CD4C, COPG2, TMEM8B, FAM221B, SMG5, AURKAIP1, BFSP2, HTR4, MLXIPL, AP3S2, RIPOR3, NPHS1, CHKB, DOK5, FAM78A, PIGV, CYP3A5, TM7SF3, SH3TC2, S100A10, STAC, ARHGEF10L, SLC40A1, PRPSAP1,
CGN, RCN3, MAPK3, SERGEF, RBM24, FOXO3, SLC26A9, LDB3, TLL2, CDYL2, SAMD4B, IRGM, CIBAR2, KLK6, TLR2, RAI1, AXIN2, TTC39B, ENDOD1, PIRT, DPCD, ABCD1, CFH, IRX6, FOLH1,
RNASE1, CLDN34, MRGPRF, KCNA5, NMRK2, CDK5R2, ANGPT4, SPATA17, AGO4, DMAP1, KCNS1, SACK1H, SNX19, HOXA6, YPEL2, ACTN1, UQCC2, MYMK, VIL1, SMNDC1, ZFAT, GJB4, MAPRE2, PPP1R14B, PGPEP1L,
LHFPL6, ELF2, OR5F1, FPR2, HSDL1, DNAAF1, PDXDC1, MPV17L, ARHGAP8, CTSZ, IL23A, CRABP2, LAMA1, MFSD6, DYNLL2, CDCA4, IRF2BP2, GRAMD1A, CD19, ATP4A, ESRP2, ARL6IP6, PRPF40A, KLHL42, MPLKIP,
TRAF4, AFMID, SLFN12L, ANKZF1, ATG9A, MYOM3, FAM204A, TXNDC16, PSCA, HSP90B1, PDIA2, CDH24, NPR2, NFAM1, PCARE, PHLDB1, ANPEP, TRAPPC6A, BLOC1S3, EEF1A2, FOXD2, MAP4K2, DNM1, TMT1A, ANKRD17,
LMX1B, CACNG6, TFAP2C, ZBTB26, ZBTB6, OOEP, PPP1R3F, ZFTA, CHPT1, SCN5A, PCDH10, VAV3, NFXL1, BAG4, LSM1, FAM186B, OR1I1, THSD7A, MORC4, CCNA1, NKAIN2, ETV4, TGFBR2, FIGLA, MROH5,
ARFIP1, CASQ1, GJA8, DNAJC6, RNF19A, CSRP1, EMP3, ALDH3B1, TSPYL5, DGLUCY, PEX11A, WDR93, CPEB2, KCNJ12, TERB1, NCCRP1, PPP3CA, GPIHBP1, FOXO6, ZCCHC24, RNF216, PADI3, BTNL9, ABCD3, GPR155,
RB1, OSBPL3, WNT10B, SLC41A1, CACNA1G, ERG, ISYNA1, MARK4, SOCS4, FKBP2, LCAT, KRTAP13-3, BRWD3, DAGLA, NCOR2, LRBA, ARAP1, FOXF2, LNX2, SNAI3, RBM26, MUC5AC, AGAP1, RHBDF1, FBXO30,
SEC22A, CLCF1, IRF1, UHRF2, UNC5D, MYADML2, CNOT8, XAF1, ROCK1, CRELD2, ANTXR2, MMP15, OR7E24, LMO7, RFLNA, PLA2G3, BSND, SMURF2, RRP9, WHRN, SUSD4, COX4I2, ACOT1, DENND2A, TEX19,
INVS, TMEM88, GABRB2, LPIN2, SAPCD1, IDO2, C1S, HIVEP2, FRMPD3, SLC22A8, PLP2, SLK, OR4C45, SMIM12, ZNF365, SAP18, SNX16, LHFPL7, RNASEH2B, OTUD3, FIS1, MRPL37, NANOS2, WDR54, CLDN5,
ADGRE5, MED26, KBTBD13, SLC7A11, LAMC3, FXYD4, OSBPL10, VPS4B, SMIM1, APLP1, R3HDML, ZNF541, GRK1, MAGI3, GPR20, NGB, PLEKHG2, BHLHA15, BEND5, TCP11, BACE2, HS6ST3, GAPDHS, EPS8L3, HYAL2,
SULT2A1, STOML2, H2BC13, ZNF703, IL16, ERO1A, GABRB1, B4GALT4, ADORA1, ANKRD2, PRPS2, STXBP6, RRAD, CCT5, HMGXB3, LAYN, DNAJB9, HOXD1, DRD4, ARK2N, ENOX1, PLXNB3, SPATC1, NFKB1, CLCA2,
PTPRA, SMAD7, SLC25A2, SORL1, NDUFB1, FCMR, OCLN, LRFN1, RASGRP2, COL11A2, RPS6KL1, KIF17, SH2D5, ZFPM1, TES, TSHZ3, CEP120, ENHO, ADAM8, IRS1, PEPD, SLTM, GALP, TLR9, EFHB,
PLPPR4, NADSYN1, DHCR7, RNF220, CPXM2, FOXRED2, CD59, MMACHC, MYOCD, MPZ, MYO1B, CA13, BCL2L1, SRF, UCN3, PDZD4, RASL10A, TMEM151B, AKAP7, SAMD13, AZIN2, GNPDA1, FGF16, MTFR1L, SPPL2C,
LGALS14, ROPN1, DISP3, RASSF3, GALNT18, RNF44, RASA2, TANK, TAGLN3, VPS13D, KCNE3, KEAP1, PRKCB, KRT17, MYBPH, MAGEH1, SLC38A9, PTGR3, MMP1, CDK2AP1, ZFP69, CERS6, PPP2CA, UBE2V1, FZR1,
RNASET2, DTWD1, NR4A1, SULT4A1, BACC1, DLGAP3, KCNJ11, RFWD3, MVB12B, APOB, RNF31, POLR2L, TSPAN4, SOAT1, TACR1, CACNB3, MALT1, TET2, TCP10L, ADARB1, CHD1, SLC12A4, SLC6A8, SLC17A1, SPCS3,
CTSA, OGA, MRAP, ARRDC1, SYNE1, SLC22A5, ARHGAP26, TMEM132D, ANKRD16, SAP25, GPRC5A, ANXA4, H4C15, ERC2, ALPP, CDK13, CCT7, STX2, KRT33A, LRRC4, RPUSD4, SIRAL1, NEK11, OR4A16, PNKD,
CFAP68, IL11RA, CUBN, ATP9A, TMEM108, GALNTL6, FBXO48, NSF, OR2Y1, KRT16, ARHGAP30, UGT1A3, GPR45, IRX1, LFNG, AKR1B10, BNC1, COCH, SLC35B2, PLBD2, DUSP12, ANXA8L1, TBXA2R, TNNI2, UTRN,
OAT, CCDC177, PPFIA4, TSPAN9, UQCC1, TAPBPL, SLC10A6, JUND, FAM135A, SIAH2, WNT7B, TIMM50, TMEM130, ANKRD39, DNAH11, PPP3CB, KLHDC8B, ARHGEF7, ZDHHC7, PLD2, VAMP5, IL27RA, RUNDC1, FAM131B, POLI,
UBR2, CPEB1, GPR37, PTPN6, TPM3, SAE1, MORN3, LOC102724023, NR2E1, HOXC8, OR56A3, RAB9B, GLIS2, BTBD17, HYCC1, TMC4, FUS, IKBKE, KIF7, RANBP10, KCNH3, RNF213, S100G, SERTM1, ALKBH6,
RANGAP1, DHRS3, FNDC5, BRD2, SH3RF3, OR6C6, LPCAT3, CAPN12, LOXL4, XKR7, TANC1, LZTS3, CREBRF, NPEPPS, KIAA1755, NPNT, ZMYM2, C2CD2L, ZNF335, CPZ, NLGN2, SAP30, ALOX15, OR10A2, DYNLL1,
MAD2L1BP, ATP2C2, MSL1, DES, TBX6, ABI3, SPDEF, CALHM1, RCAN3, CIMIP3, CCM2, PRPF40B, REPS1, UBA6, PDLIM2, DAZL, PRKD3, SHROOM3, ACOT7, RHOBTB2, COL13A1, PUS3, CHD6, CHMP1A, CSGALNACT2,
LRRC28, F8, CDK3, PRRC2C, KHDRBS2, TMEM79, LOXL3, SLC45A3, VEGFB, RXFP4, NTNG2, SMCO2, TSPEAR, AHCYL2, C1QL1, TRIM43B, ZNF777, MPZL1, LAMA4, SEPTIN12, OR4C16, SLITRK2, DSC3, PSMD7, DPH3,
OXNAD1, CCDC69, HNF1A, ZNF629, TK1, CD79B, SH3PXD2A, ZP3, OPN4, STARD3, GSTO2, GEMIN7, HMGA2, HMCN2, ETHE1, MYOD1, HEATR3, SLC34A3, CYBC1, LRRC25, TRERF1, MPIG6B, NMUR1, CACNA2D3, TPM1,
KIF1C, KLC3, IFFO1, GNG8, TEX44, NFKBIE, IL15, DNMT3B, NTN1, ZNF185, ERC1, GRHL3, AP1G2, SLC16A9, RCOR1, OAS2, TSSK1B, POLR3D, AKAP17A, VPS53, TLCD3A, SLC6A12, STX1B, CENPW, RNF38,
ZNF395, EPB41L5, POLD4, SPAG6, IL17RC, MAPK14, MAP3K15, HS6ST1, KIF20B, TIFAB, ZNF687, KRT35, CSF3, UBE2E1, NIM1K, NSD1, FFAR2, GANAB, UGT3A2, NIPSNAP1, PPP3R2, MBD6, ACBD3, SLC25A3, RTN3,
EFNA4, RYR2, COL9A2, SLC44A1, MREG, BRD8, KIF20A, OR7G2, SPSB4, APBB2, TINAGL1, CHCT1, CER1, TRPM2, MISP, CABP7, CFAP92, PSME3, PREX2, TMEM132E, ALG1, OPHN1, ZC3H12A, HNRNPK, FN3K,
NDST1, DIPK1A, CFI, UBR1, ITPR1, HNRNPH3, RGMB, AKT3, CCRL2, HCN4, SVIP, HMGN3, MBTD1, UTP18, BORCS6, KCND1, FBXL7, COL26A1, HOXB13, NANOS3, ZBTB40, PLEKHA2, SCUBE3, CORO2B, FCHO1,
KCND2, NEU2, TNFAIP8, PRAF2, SUSD1, ELMOD1, AFG1L, ERICH6B, ZBTB5, DBN1, TBC1D4, HYLS1, KPNA6, PCGF1, GUCD1, MPO, HOXA13, LMNTD1, PPARA, PIP4K2A, FAM43B, FAM227A, GYS1, MEA1, PFKL,
CAPN9, COL6A6, SOX15, MICAL3, CYP17A1, TUBA4A, SETD1B, RAP1GDS1, PPP1CC, DNAH12, JUP, KDM4A, MARVELD3, SYCE2, SEZ6, E2F8, SYCP2, SLCO4C1, GNA11, NOL10, DOK1, LCORL, SIX1, GMIP, RETREG1,
GPR160, NDRG4, NLE1, TACR2, TNFRSF1B, SERPINB1, FMNL3, POFUT1, PLAGL2, LRRC7, CBY1, RABGAP1, RAD54L2, FKBP1B, KDR, ATXN2L, OR10H2, GAB3, GJD3, SFTPB, SESN2, VANGL2, TEX51, TSNAXIP1, GRID2,
RARG, KDM2A, LAMB1, TMEM164, TOR3A, NR5A1, FAT2, ETNK2, TNIP2, ZNF770, RNF43, TPCN1, NPRL2, MMP17, GLIS1, LDLRAD1, TBK1, HDLBP, SBK1, SPNS2, PLA2R1, DECR1, CABP4, FGF6, OPTN,
ALG12, STK32A, SRBD1, CAPSL, GPBP1, SOX8, UCN, ARRB2, DIRAS1, ETV6, SAXO3, ADRB1, KCNG3, LONRF1, PLEKHA7, RLN1, FAM13C, GSG1L2, PIEZO2, SAR1A, PACSIN3, PP2D1, KLRB1, RHOH, MARCHF1,
DPYSL5, UCP2, FYCO1, ATP5PO, CIMAP1B, PDGFRL, IL31, PRMT2, PALS1, COPB1, GRK5, CLDN3, DACH1, NDUFAB1, TAS1R2, NIBAN3, FGF11, THBS2, CCNJL, NAPSA, S100A3, XTBD1, ATP6V1C2, LRP5, KLK11,
SCUBE1, ABI1, TFF3, TMPRSS9, VTN, DEPP1, DMKN, LRRC55, OR8B3, NOD2, SDR16C5, INAVA, LGR5, ALS2CL, RNF169, ZFYVE1, COG1, MIA3, CCT8L2, ELFN2, TMBIM6, RFTN1, KCNJ4, PROC, MAP3K19,
TAS2R10, MMP24, BOK, FRY, JAK3, PPOX, AP3D1, ACBD7, EPC2, STAM, TRNP1, POU6F1, OR6C1, SLC4A3, ELF4, NPY4R2, OR2AP1, TTC9, ANK2, PLEKHF2, WDHD1, KLHL28, TOGARAM1, GRIK3, STON1,
NKAIN1, ATP2A3, PODXL, ID2, NAPRT, PLCD1, PHF2, DPEP1, SF3B1, GLYAT, AJM1, GOLPH3, CUZD1, ZFAND2A, HIP1, EFR3B, ALDH7A1, MICAL2, LAGE3, PPP6R2, SLC27A6, UAP1L1, PENK, TMEM132A, PTPN13,
ERP29, CCDC59, TMEM44, EFCAB6, HMG20A, SMARCD2, ELOVL6, SMIM44, ICA1, GOPC, UPK2, POU2AF1, HIPK3, RRP8, ZNF407, SMG7, SLC6A17, MUC5B, B3GNT4, TFF2, FOXI1, SLC35E3, ST6GALNAC5, ZFP91, LPXN,
SCGB3A1, ATP6V1A, STRIP1, ACKR2, ATPSCKMT, TRPT1, NUDT22, SLC24A4, RALB, CDHR2, MTSS1, ABITRAM, PSMB11, TGFB1, NHLRC1, NSMF, SHROOM2, RPS7, TMEM208, OR6N1, CHTF18, FAT4, RAB3IP, PPP1R35, ARMC2,
DAXX, CCDC102A, FBXO47, WNT4, DSG1, MAP2K5, GDPD2, ZDHHC5, CYFIP2, HSD17B3, SYMPK, RAB5IF, TMEM255A, SEPTIN7, ZMPSTE24, GAMT, FCGR2C, TNFAIP2, ZDHHC8, CYCS, PRPS1L1, MLYCD, DEK, DDX18, ELFN1,
CDC34, ZFYVE9, CPNE5, MANF, AZGP1, TEKT5, NSMAF, ELAVL1, UNC50, COA5, RGS7, GATC, TRIAP1, BAIAP3, URB2, ZMYND12, KIAA1217, GRIN2A, ACVR2B, GPER1, PHGDH, NCAM2, SEPTIN5, PLCG2, TBC1D22B,
GPR142, METAP2, GABRA4, SLC4A2, CDK5, LIN7C, PDLIM5, FBXO11, PKIG, ZNF804B, CLSTN3, ADAMTSL4, ORAI2, SLC2A8, NBR1, BRCA1, TTC17, ADGRL1, MUC3B, UNC45A, ESRRA, CACNA1H, MIB2, RTP4, NUAK1,
GUCY1B1, NAA30, ADAMTSL3, ITGA2B, PRDM11, CCN4, LIMS2, LINGO1, TTC38, PLPBP, KRT26, SFRP4, RASSF2, PDE4B, DPM1, MOCS3, PGAP1, ENPEP, PPA1, CAMTA1, RCAN1, GFUS, ATP5F1C, EIF4E1B, ZDHHC14,
GABBR2, IRX4, HSP90AB1, RAMP1, CISD3, GOSR2, AGER, ATP8B1, PLA2G2E, EPDR1, TMEM52, MAP3K10, UNC5B, LRFN3, USH1G, DUSP4, CIB4, NKX6-1, ZNF280B, MMAB, AGO1, LAMTOR3, MAST4, MPP2, METAP1,
GSK3A, TNFRSF14, ADSS1, WSB1, CNGB1, CCL27, MAP3K3, SFR1, ATAT1, PELP1, CDC42SE1, SNAP47, RBM38, SOCS3, UBN2, MTR, SPI1, SNTG1, CDH26, MAPKBP1, RANBP17, MUSTN1, ERLIN2, PDLIM4, SEZ6L2,
CATSPERE, CLOCK, PCDHA4, SH3GLB2, HIVEP3, UNG, KLHL29, MANSC1, ABCC3, ZHX1, MYL10, PDIK1L, ADCY6, DSG2, FNDC4, PLK1, TNNI3, AFDN, LOXL2, SPAG9, LMNB1, CCDC88B, LPAR3, EFL1, CD93,
MFNG, DSPP, DPYSL3, PHF13, SGPP1, NFATC1, SLC35G1, GSTP1, CCNA2, ZNRF4, TSPAN32, MSI1, KLHL2, ACAP1, SHFL, DMTN, CTDSP2, H2AC4, CCDC138, ATP5MGL, NGF, MSX1, UBE2Z, TDRD6, SQSTM1,
MGAT4B, SMARCC2, ARHGEF28, SERPINH1, BICRAL, NAA80, HLA-DMA, NOXA1, OR56A4, MEGF6, GATA5, CD2BP2, KBTBD3, AASDHPPT, SYNC, NEO1, SLC12A2, MEGF10, TEC, GALNT14, PCOLCE, ZNF784, TRIM5, SCD, KRTAP8-1,
PDCD5, TIMP2, MRPL13, FAM234A, OSBPL5, CIMAP1A, DMRTA2, PYROXD2, TSEN54, LALBA, CHORDC1, OR4C11, LRP2, SELENBP1, CST3, IMPDH1, LOC102724428, SNAI1, ZNF382, ELF5, TRIP12, NHSL2, RPS8, ZNF688, PCDHB5,
UBE2R2, OR7D4, METTL25, IFITM5, RBM6, STAU1, ZKSCAN4, DPYS, NUP58, EPHA10, PKN3, CALHM5, HSPA1L, TWF1, ERG28, VSIG10L, MTA1, ATP5ME, CHRNA9, GADD45B, ANKAR, ZNF316, MARCHF10, SLC22A6, KIF6,
TEDC1, DNAJC16, LDLRAD4, FEV, MALL, WDR86, PFN2, PRDX5, TIAM1, SEPHS2, PTGER4, GALNT15, ARHGAP18, DCHS2, MYO1G, AP1M2, COPS7B, PLA2G4D, JRK, SLPI, S100A5, SACK1A, MNMIP1, AMPD2, ERLIN1,
PRR14L, NUDT19, TMEM45A, NOBOX, TNFRSF11A, GPR62, FAM193B, OLFML3, ADGRG2, ERVFRD-1, TEX13B, RAET1E, MBOAT1, TRMU, SP2, WIPF1, APOE, LPP, PRADC1, ADGRA3, MYO15B, ATP5MF, ASB14, MYF6, B4GALT3,
COX20, ASTE1, RTP1, ZNF213, ARMC7, FFAR3, TAF7L, LHX8, GNL1, SUDS3, CCNE2, FAM114A1, G6PC2, SPAM1, MIMS2, ECSCR, JAK1, PROP1, WNT8B, CD82, PPFIA2, PHACTR4, NCOA2, GPR15LG, CRYBB2,
NME4, IGIP, SNCB, KLK9, WDR6, PRRG3, TTC34, NGFR, SLC49A4, POLD1, HSD11B2, CELSR2, TSPAN18, OR5AC2, LRRC71, PCDHGA5, SRD5A1, XPNPEP2, ITIH5, SP7, PTOV1, OR6C76, SLC4A1, PLPP2, FOXL1,
DHDDS, C1QBP, BRAF, NIPA1, TAS1R1, ATP8B3, INO80D, ADD2, DRC5, MYL2, HAL, APAF1, PITX1, FXYD7, S100B, KCTD10, ADAM20, ABHD14B, UBE2Q1, OSTM1, MESD, TNRC6C, EPB41, BMPR2, BCAS3,
FAIM2, PCSK7, RNF214, CHD3, SHD, TMEM98, TKFC, HID1, KCNK9, PLEKHG3, MYCL, SRSF6, C1QC, KLK4, DGAT1, NUMB, CDPF1, MEIS3, NID2, TNS3, ESYT1, MAMDC2, TMEM95, SNTG2, SUN5,
CLDN2, CPT1A, PRSS36, INSR, KHDC1L, GMEB1, TIAM2, TMEM239, ATP6V0D2, AGXT, DDX25, COX18, NINJ2, SERPINA2, CNKSR2, PIK3C2A, TMEM263, KLHL34, COTL1, MFSD6L, OSMR, SEMA3F, F2RL1, LRRC14, RECQL4,
CMPK2, BIN1, SSX2IP, CDC42BPA, GMPPA, SYNE3, TUBB2B, SCN11A, PCBP4, DNAJC13, SHISA4, GLYR1, UBN1, GPATCH2, DPYSL2, GP1BA, PIP4K2C, B2M, NRGN, DUSP22, GABRG1, AKNA, ILDR2, RND2, HES5,
SLC6A7, EFHD1, LMO1, PRPH2, CCDC185, SPG11, GRM7, BLTP1, SPOCD1, CATSPER3, ABCA1, GDA, MED15, CASS4, HSPB1, PIPOX, YAF2, SUPT5H, JPT2, FGFR2, DHX32, CNFN, OR2B6, MOSPD1, JAKMIP1,
HELZ, PTPRJ, NLRP12, SIAH1, MON1A, RFX8, HS6ST2, SLC5A5, MCOLN3, LCTL, SLC26A1, DSCAML1, TIMM13, PRDM12, THRB, APOC3, PRPF18, RBP4, PDE6G, CLTC, SLC22A4, CD3D, AARS2, ABHD14A, DNASE1,
ADRA1D, CIDEC, CIROZ, CASTOR2, MTRF1L, TNNC1, SLC10A7, RPL26, DUSP8, ADGRG6, TPM2, PRKRA, KCNIP3, ABCG4, UGT1A6, ADGRA1, MARCHF9, EPHA1, OR8G3, FRZB, PCCA, PLXNA4, DUOX2, NOG, SLC71A1,
TNFRSF17, AQP3, FLVCR1, NSUN5, KLHL32, AMBP, NHP2, BCOR, GLOD4, MRM3, PDE6B, BMP2, RNASEK, NEUROG3, HOXA11, UBR5, EXOC3L1, ZSWIM6, TCF12, MT1X, HIVEP1, NUDT16, SIPA1L2, RAB44, MPRIP,
SMIM5, ADCY8, PRKAA1, PSORS1C2, MATN4, SLC8A3, SPATA2L, ZNF286A, EXTL3, KCNK13, POLGARF, MELTF, CCDC190, FAM149A, CDC50A, CMTM4, AGO3, VLDLR, SLC16A3, CGREF1, ABO, HTR1F, ABR, MAPKAPK5, PLK5,
CPNE2, GPR135, IQCB1, RAB1B, BAMBI, CPXM1, SNX8, TRIM15, FOXP3, ENTPD4, CYP26B1, ZNF451, OR10G6, COMT, CXCL12, FLNC, CADM4, PLCB3, SUN1, TREML1, CCDC170, APLP2, PTPN14, SPMIP1, CNMD,
TAOK1, RABGEF1, EIF4H, RILPL1, XKR5, CIZ1, MAP3K21, TBC1D7, WRN, SYCN, IKBKB, MYRF, MOB3C, STMN4, CHDH, IL17RB, MYLK2, COPS2, NLRC3, P3H3, PLA2G4E, PAFAH2, KAT5, ATG4D, HACD3,
CYB561D1, PTCHD1, TJP3, SLC13A5, CD40, FOXO4, RAD51D, DPPA5, GMPR, LIAS, NISCH, SYS1, RAB11FIP1, SOWAHA, PPARGC1B, KIAA0319L, NCDN, PLXNB1, STX4, WDR20, TAS2R14, BARD1, PACS1, RPL7A, F5,
ZBTB44, ATP1A3, KY, ADCY5, DBH, VSIG8, PSMG4, CASP9, PAQR6, GDAP1L1, TMEM65, CD99L2, TARS3, SEMA4A, RIN3, LETMD1, HSP90AA1, ALKBH5, PLEKHA3, PATE2, PTPRCAP, PPP2CB, ANO1, ARHGEF9, CTXN3,
OR2A14, B9D2, CXADR, TANGO2, ARVCF, PDGFC, SCFD1, STAT5B, CSF2RA, MRPL23, NBEAL1, PRKD1, PYROXD1, CARD19, SEMA5A, SEPTIN2, SYN3, TBCC, TBCE, LONP1, TBCK, ARHGEF3, TMBIM4, IRAK3, PTP4A3,
CCDC93, UCKL1, CCDC169-SOHLH2, GPSM3, CCL19, SCARA3, PFDN5, SMIM43, HIP1R, MST1R, PAQR8, RAI14, ENTPD1, TCTN3, ZBTB3, PEX5, FFAR1, TMEM45B, DMXL2, ADCK2, MAP7D3, NLRP4, CNIH2, TMEM203, RPS6KB2,
DNAJB2, CAND1, SCRN1, KNCN, EIF4E2, EIF1B, MOGAT2, FASN, TAFA3, SAXO1, SETD5, GLG1, HDAC1, TESC, RRAS2, PDLIM7, RIN2, COX11, STXBP4, TEX29, RAD21, EPHA2, PAFAH1B3, DYNLT1, MTMR7,
ZNF449, TBL3, TNFSF13, RPL23, GPR176, DDX4, RGS9BP, KCNA2, VAPA, RTN4RL2, SPIB, TXLNA, KCNK12, CPT1B, GTSE1, TNFRSF4, KIAA1671, TRIM47, OR2AK2, VAMP8, SPO11, STUM, PIGU, UBIAD1, PRICKLE1,
BCORL1, SPEF1, IFI30, TCF7L2, TMEM134, OPN1SW, DOC2B, PLIN1, S100A14, DNMT3L, TRIL, TXNRD3, GNB2, TMED4, BTBD10, SDK1, CYP21A2, GPR39, CDA, CAMK1D, PGRMC1, PRKCE, NELL1, ZFP64, PEAK1,
EPPK1, FCRLB, COPS3, OTUB1, EPX, BLOC1S2, MPP4, PCK1, PER2, NBEAL2, SLC25A21, SPECC1L, DEXI, FREY1, JAZF1, MDM2, GAS7, IFNGR2, KCNN4, FKBP3, RBM12B, GOLM2, FBF1, DLK1, OR10G2,
XPO5, KPLCE, FGD3, ADGRL4, JADE2, DRC10, PUM1, KLF9, PHKA1, ZFAND5, DNAI3, FAM163B, GSKIP, ATG2B, DDX1, PANX1, CFAP144, TSC22D3, TP73, PPP1R1B, SLC6A2, SH2B3, RPL34, MAOA, SKIL,
HGFAC, RIPPLY3, LRRC75B, RSKR, NIPAL3, CCR7, TEX261, VIPR1, PTPRS, CDCP1, PALM3, CD72, RHOA, TMTC4, FGR, TMEM200A, TESK2, ARHGEF10, NEUROG1, HMBOX1, INTS9, PRSS41, KLHL21, COXFA4L2, RBM33-DT,
DDX3X, BPNT2, LZIC, TM4SF20, JPH3, HS2ST1, SELENOF, RHOV, SUOX, FBXW4, COX14, UNC79, CALM3, GDF11, TOX4, CARNS1, ANKRD63, PLA2G4F, RANBP2, HGSNAT, NECAP2, NAALADL2, UBE3D, CYSTM1, ADGRF3,
GFY, CYP4V2, SEMA7A, TMIE, BLOC1S1, TMEM184B, TAS2R60, NECAB3, CLIP4, KRT85, ATCAY, CEP131, GDF9, STMN3, MUC20, DOCK6, LDLR, MFSD2A, BBS7, PPP1R3E, TULP1, CTBP2, OSBPL2, FIGNL2, SLC25A33,
UTP14C, IL17C, RAB24, PHKA2, IRF2BPL, ORMDL3, PLXNA1, PIK3R2, RPL35, ADH7, GZMA, CMTM7, FRRS1L, IRAK4, PUS7L, SYTL1, RADIL, CNNM3, TRA2B, XRCC5, ATP11A, NCKIPSD, KCTD1, FGF20, FOXD1,
EIF2AK3, NKAIN3, IL1R1, NOD1, SLC45A4, UACA, VWC2, CMC1, SLC22A12, CELF3, FHIT, HSPA9, ANKRD13D, TRIM26, SHISA3, ZNF329, KALRN, DLEU7, P2RX4, RHBDD2, SPEM3, ACTL9, HAS2, PTX3, MIDEAS,
DOC2A, ANP32B, HCRT, IFT140, CRAMP1, DEUP1, MYH6, ZNF512B, NEMF, ICA1L, HECW2, DTNBP1, VSIG1, TCF7, RAB28, PCSK4, FERMT1, PEAR1, LYPD2, SPOUT1, DCBLD1, ANKRD40, SSH1, RNF224, ZNF655,
SLC7A9, PDCD1, APPL2, CDK19, NSD3, ASCL4, KCNK4, SERTAD4, GABPA, BCL6B, RPH3AL, TMEM116, KLHL10, NTSR1, TCEAL6, NKX6-3, IGF1, COL6A3, TRIM25, TMEM221, CTAG1B, ODAD4, PYY, PGAP6, ARHGAP21
